# UGUACAA

Organism: Gallus gallus
Source: miEAA, miRBase Seed family mature

microRNAs (2):
- gga-let-7a-2-3p
- gga-let-7c-3p
